Organism: Drosophila melanogaster
Source: FlyEnrichr library GO Biological Process GeneRIF Predicted zscore
Set type: genes predicted for the term from their co-expression with genes already linked to it

Genes (97):
- alpha-Spec (alpha Spectrin)
- AMPKalpha (AMP-activated protein kinase alpha subunit)
- AP-2alpha (Adaptor Protein complex 2, alpha subunit)
- Asx (Additional sex combs)
- Atx2 (Ataxin-2)
- Axn (Axin)
- bab2 (bric a brac 2)
- boss (bride of sevenless)
- botv (brother of tout-velu)
- bs (blistered)
- Ca-alpha1D (Ca[2+]-channel protein alpha[[1]] subunit D)
- cac (cacophony)
- CanA1 (Calcineurin A1)
- cno (canoe)
- crb (crumbs)
- csw (corkscrew)
- ct (cut)
- Dab (Disabled)
- DCTN1-p150 (Dynactin 1, p150 subunit)
- didum (dilute class unconventional myosin)
- DMAP1 (DNA methyltransferase 1 associated protein 1)
- dnr1 (defense repressor 1)
- DopEcR (Dopamine/Ecdysteroid receptor)
- dsx (doublesex)
- EndoA (Endophilin A)
- Fife (fife)
- flfl (falafel)
- ftz-f1 (ftz transcription factor 1)
- Fur1 (Furin 1)
- fzy (fizzy)
- GEFmeso (Guanine nucleotide exchange factor in mesoderm)
- GluClalpha (Glutamate-gated chloride channel subunit alpha)
- Gr33a (Gustatory receptor 33a)
- hiw (highwire)
- hppy (happyhour)
- Ir84a (Ionotropic receptor 84a)
- Khc-73 (Kinesin heavy chain 73)
- lap (like-AP180)
- Letm1 (Leucine zipper and EF-hand containing transmembrane protein 1)
- LIMK1 (LIM domain kinase 1)
- Mhcl (Myosin heavy chain-like)
- milt (milton)
- Mmp2 (Matrix metalloproteinase 2)
- Mob2 (Mob2)
- mon2 (monensin sensitivity 2)
- na (narrow abdomen)
- NaCP60E (Na channel protein 60E)
- Nmdar1 (NMDA receptor 1)
- nompC (no mechanoreceptor potential C)
- NSD (Nuclear receptor binding SET domain protein)
- Nup214 (Nucleoporin 214kD)
- oc (ocelliless)
- okr (okra)
- Or49a (Odorant receptor 49a)
- Or65a (Odorant receptor 65a)
- Or83c (Odorant receptor 83c)
- oxt (peptide O-xylosyltransferase)
- pan (pangolin)
- pasha (partner of drosha)
- Pi4KIIIalpha (Phosphatidylinositol 4-kinase III alpha)
- Piezo (piezo)
- Pvr (PDGF- and VEGF-receptor related)
- pyd (polychaetoid)
- qvr (quiver)
- Rap1 (Rap1 GTPase)
- ras (raspberry)
- RhoGAP100F (Rho GTPase activating protein at 100F)
- rtp (retinophilin)
- RyR (Ryanodine receptor)
- sca (scabrous)
- Scr (Sex combs reduced)
- sdk (sidekick)
- sdt (stardust)
- Sh (Shaker)
- shot (short stop)
- Sin3A (Sin3A)
- siz (schizo)
- sky (skywalker)
- sli (slit)
- slo (slowpoke)
- spir (spire)
- Spt5 (Spt5)
- Srrm1 (Serine-arginine repetitive matrix 1)
- ssx (sister-of-Sex-lethal)
- su(Hw) (suppressor of Hairy wing)
- syd (sunday driver)
- Syx1A (Syntaxin 1A)
- Tao (Tao)
- tay (tay bridge)
- trbl (tribbles)
- trio (trio)
- tutl (turtle)
- unc79 (uncoordinated 79)
- unc80 (uncoordinated 80)
- Vav (Vav guanine nucleotide exchange factor)
- Vps13 (Vacuolar protein sorting 13)
- zip (zipper)

Gene set: cellular metal ion homeostasis (GO:0006875)
